# BL989 (PDS5A)

Organism: Homo sapiens
Source: Harmonizome dataset NURSA Protein Complexes
Set type: protein complex
Association: protein-protein complex associations by identification of protein in complex recovered using IP-MS
Measurement: protein complex by immuno-precipitation followed by mass spectrometry

Genes (82):
- GOLGB1 (golgin B1)
- RAD21 (RAD21 cohesin complex component)
- MCM4 (minichromosome maintenance complex component 4)
- EIF3D (eukaryotic translation initiation factor 3 subunit D)
- LRP5 (LDL receptor related protein 5)
- DAPK3 (death associated protein kinase 3)
- WDR38 (WD repeat domain 38)
- PHF20 (PHD finger protein 20)
- RERE (arginine-glutamic acid dipeptide repeats)
- TUBB (tubulin beta class I)
- ABCA1 (ATP binding cassette subfamily A member 1)
- HSPA5 (heat shock protein family A (Hsp70) member 5)
- MAP9 (microtubule associated protein 9)
- CNOT12 (CCR4-NOT transcription complex subunit 12)
- NT5C3A (5'-nucleotidase, cytosolic IIIA)
- LRRC1 (leucine rich repeat containing 1)
- CASP14 (caspase 14)
- MAF (MAF bZIP transcription factor)
- SLC16A1 (solute carrier family 16 member 1)
- CER1 (cerberus 1, DAN family BMP antagonist)
- MCM6 (minichromosome maintenance complex component 6)
- WAPL (WAPL cohesin release factor)
- UBE2E2 (ubiquitin conjugating enzyme E2 E2)
- NPM1 (nucleophosmin 1)
- FGFRL1 (fibroblast growth factor receptor like 1)
- HSPA1A (heat shock protein family A (Hsp70) member 1A)
- OSBPL1A (oxysterol binding protein like 1A)
- TXLNB (taxilin beta)
- CAPZB (capping actin protein of muscle Z-line subunit beta)
- CPSF6 (cleavage and polyadenylation specific factor 6)
- CELF1 (CUGBP Elav-like family member 1)
- SMC1A (structural maintenance of chromosomes 1A)
- CAPN14 (calpain 14)
- PCBP2 (poly(rC) binding protein 2)
- TMEM63C (transmembrane protein 63C)
- MAP4K4 (mitogen-activated protein kinase kinase kinase kinase 4)
- CDC42BPB (CDC42 binding protein kinase beta)
- TUBAL3 (tubulin alpha like 3)
- ITGA6 (integrin subunit alpha 6)
- SIRPG (signal regulatory protein gamma)
- VPS11 (VPS11 core subunit of CORVET and HOPS complexes)
- PRDX1 (peroxiredoxin 1)
- HNRNPU (heterogeneous nuclear ribonucleoprotein U)
- IFT54 (intraflagellar transport 54)
- CYTH4 (cytohesin 4)
- OR13C4 (olfactory receptor family 13 subfamily C member 4)
- STAG2 (STAG2 cohesin complex component)
- UBAP2 (ubiquitin associated protein 2)
- BAZ1A (bromodomain adjacent to zinc finger domain 1A)
- ATF7IP2 (activating transcription factor 7 interacting protein 2)
- ANGEL2 (angel homolog 2)
- DSP (desmoplakin)
- PNO1 (partner of NOB1 homolog)
- CEP135 (centrosomal protein 135)
- DNAJC17 (DnaJ heat shock protein family (Hsp40) member C17)
- TRIM39 (tripartite motif containing 39)
- ABCC2 (ATP binding cassette subfamily C member 2)
- KMT2E (lysine methyltransferase 2E (inactive))
- NDUFA9 (NADH:ubiquinone oxidoreductase subunit A9)
- TENM2 (teneurin transmembrane protein 2)
- TUBB4B (tubulin beta 4B class IVb)
- VIM (vimentin)
- TICRR (TOPBP1 interacting checkpoint and replication regulator)
- RECQL (RecQ like helicase)
- MYO1A (myosin IA)
- PRKRIP1 (PRKR interacting protein 1)
- HNRNPAB (heterogeneous nuclear ribonucleoprotein A/B)
- HSP90AB1 (heat shock protein 90 alpha family class B member 1)
- DSG1 (desmoglein 1)
- PTBP3 (polypyrimidine tract binding protein 3)
- GPX7 (glutathione peroxidase 7)
- PRPF19 (pre-mRNA processing factor 19)
- UNCX (UNC homeobox)
- PDS5A (PDS5 cohesin associated factor A)
- STAG1 (STAG1 cohesin complex component)
- SRRT (serrate, RNA effector molecule)
- TNNI1 (troponin I1, slow skeletal type)
- NOC3L (NOC3 like DNA replication regulator)
- DLC1 (DLC1 Rho GTPase activating protein)
- HSPA8 (heat shock protein family A (Hsp70) member 8)
- SMC3 (structural maintenance of chromosomes 3)
- THOC2 (THO complex subunit 2)
